microRNA set: Hsp70-2
Species: Arabidopsis thaliana
Database: miEAA, NPInter mature

microRNAs (2):
ath-miR774a, ath-miR855
